positive regulation of cysteine-type endopeptidase activity involved in apoptotic process
Homo sapiens, Harmonizome dataset GO Biological Process Annotations

Any process that activates or increases the activity of a cysteine-type endopeptidase involved in the apoptotic process. (Gene Ontology, GO_0043280)

Link: http://amigo.geneontology.org/amigo/term/GO:0043280
Set type: biological process
Association: gene-biological process associations from curated gene annotations
Measurement: association by literature curation

Genes (114):
ALOX12 NODAL HTRA2 ROBO1 SOX7 CFLAR BCL10 BAX SMAD3 TRAF2 BEX3 COA8 NLRC4 FOXL2 NKX3-1 CDKN1B DIABLO PDCD5 BID HIP1 S100A9 APAF1 CYCS SENP1 MAPK9
MTCH1 CASP14 TNF RIPK1 TNFSF15 HMGB1 PPARG EGLN3 MEN1 COL4A3 REST BCAP31 TNFRSF10B ACVR1C P2RX1 AIFM1 PPM1F HSPE1 MAP3K5 CASP9 PIDD1 CASP3 HSPD1 CASP7 TFAP4
ANP32B NLRP12 ACER2 TNFRSF10A TNFSF10 LCK CTSH DLC1 PDCD6 VCP PMAIP1 JAK2 GPER1 CCK BAK1 NLRP1 NLRP2 TRADD MUL1 FASLG CASP1 SIRT1 FIS1 NDUFA13 BCL2L11
PYCARD PML NOD1 FAS CCN2 WNT3A RPS27L IL24 DDX3X MYC DAPK1 BCL2L13 BCL2L10 CASP8AP2 CASP10 UACA XDH IFI27 S100A8 NLRP3 F2R CASP2 F3 FADD FAM162A
ARL6IP5 SNCA PDCD2 IFT57 RACK1 CARD8 GSN CASP8 CRADD EIF2AK3 BOK DAP BAD CCN1
